GO term: retromer, tubulation complex
Species: Saccharomyces cerevisiae S288C
Database: Gene Ontology annotations
Description: The dimeric subcomplex of the retromer, believed to be peripherally associated with the membrane. This dimeric complex is responsible for remodeling endosomal membranes to form a tube-structure to which cargo molecules are selected for recycling. The budding yeast complex comprises Vps5p and Vps17p, and may contain multiple copies of a Vps5p/Vps17p dimer. The mammalian complex contains SNX1 or SNX2 dimerized with SNX5 or SNX6.
Identifier: GO:0030905
Synonyms: heterodimeric membrane-deforming retromer subcomplex; retromer complex, outer shell; SNX-BAR dimer
Parent terms: is a membrane protein complex; part of retromer complex
Aspect: cellular component
Evidence codes: IBA biological aspect of ancestor; IPI physical interaction

Genes annotated directly (3):
- VPS17 (retromer subunit VPS17): part of, IPI with VPS5 PMID:9700157; IBA
- VPS5 (sorting nexin 1): part of, IPI with VPS17 PMID:9700157; IBA
- VPS501 (sorting nexin family protein): part of, IBA
